microRNA set: mitochondrion morphogenesis (GO:0070584)
Species: Rattus norvegicus
Database: miEAA, GO Annotations indirect mature

microRNAs (1):
rno-miR-98-5p
